Organism: Homo sapiens
Source: Harmonizome dataset DrugBank Drug Targets
Set type: drug
Association: protein-drug associations by manual literature curation
Measurement: association by literature curation

Genes (7):
- CES1 (carboxylesterase 1)
- CES2 (carboxylesterase 2)
- F2 (coagulation factor II, thrombin)
- NQO2 (N-ribosyldihydronicotinamide:quinone dehydrogenase 2)
- UGT1A9 (UDP glucuronosyltransferase family 1 member A9)
- UGT2B15 (UDP glucuronosyltransferase family 2 member B15)
- UGT2B7 (UDP glucuronosyltransferase family 2 member B7)

Gene set: Dabigatran etexilate
Link: http://www.drugbank.ca/drugs/DB06695
